Gene set: PMC8569557-Table 2.XLSX-venn-Only ZEB1 ZEB1
Species: Homo sapiens
Database: Enrichr library Rummagene transcription factors
Study: PMC8569557
Set type: gene sets mined from supplementary tables of open-access papers
Resource: https://rummagene.com/

Genes (61):
- A2M (alpha-2-macroglobulin)
- ABCA6 (ATP binding cassette subfamily A member 6)
- ABCC9 (ATP binding cassette subfamily C member 9)
- ABI3BP (ABI family member 3 binding protein)
- ADAMTSL3 (ADAMTS like 3)
- ARHGAP20 (Rho GTPase activating protein 20)
- ATP8B2 (ATPase phospholipid transporting 8B2)
- CNTNAP1 (contactin associated protein 1)
- CPED1 (cadherin like and PC-esterase domain containing 1)
- CYBRD1 (cytochrome b reductase 1)
- DAAM2 (dishevelled associated activator of morphogenesis 2)
- DIXDC1 (DIX domain containing 1)
- DLC1 (DLC1 Rho GTPase activating protein)
- EML1 (EMAP like 1)
- ENTPD1 (ectonucleoside triphosphate diphosphohydrolase 1)
- EPHA3 (EPH receptor A3)
- ERG (ETS transcription factor ERG)
- FAT4 (FAT atypical cadherin 4)
- FGF10 (fibroblast growth factor 10)
- FHL1 (four and a half LIM domains 1)
- FILIP1L (filamin A interacting protein 1 like)
- GLIPR1 (GLI pathogenesis related 1)
- GNB4 (G protein subunit beta 4)
- HEG1 (heart development protein with EGF like domains 1)
- IRAG1 (inositol 1,4,5-triphosphate receptor associated 1)
- KANK2 (KN motif and ankyrin repeat domains 2)
- KCNT2 (potassium sodium-activated channel subfamily T member 2)
- KLHL4 (kelch like family member 4)
- LAMA4 (laminin subunit alpha 4)
- LMOD1 (leiomodin 1)
- LSAMP (limbic system associated membrane protein)
- LTBP1 (latent transforming growth factor beta binding protein 1)
- MCC (MCC regulator of Wnt signaling pathway)
- MDFIC (MyoD family inhibitor domain containing)
- MYH11 (myosin heavy chain 11)
- MYOCD (myocardin)
- NHSL2 (NHS like 2)
- NIBAN1 (niban apoptosis regulator 1)
- PABPC4L (poly(A) binding protein cytoplasmic 4 like)
- PALLD (palladin, cytoskeletal associated protein)
- PDE1A (phosphodiesterase 1A)
- PDE3A (phosphodiesterase 3A)
- PGR (progesterone receptor)
- PLCL1 (phospholipase C like 1 (inactive))
- PLN (phospholamban)
- PREX2 (phosphatidylinositol-3,4,5-trisphosphate dependent Rac exchange factor 2)
- PRKG1 (protein kinase cGMP-dependent 1)
- PTGFR (prostaglandin F receptor)
- PTPRM (protein tyrosine phosphatase receptor type M)
- QKI (QKI, KH domain containing RNA binding)
- RBMS3 (RNA binding motif single stranded interacting protein 3)
- RCAN2 (regulator of calcineurin 2)
- RNF180 (ring finger protein 180)
- SYNE1 (spectrin repeat containing nuclear envelope protein 1)
- SYNPO2 (synaptopodin 2)
- TCF4 (transcription factor 4)
- THSD7A (thrombospondin type 1 domain containing 7A)
- TLL1 (tolloid like 1)
- TNS2 (tensin 2)
- ZEB2 (zinc finger E-box binding homeobox 2)
- ZNF25 (zinc finger protein 25)
